# FGFR3b ligand binding and activation

Organism: Rattus norvegicus
Source: Reactome, Enrichment Map gene sets
Note: members projected from human orthologs

Genes (7):
Fgf1 Fgf17 Fgf18 Fgf20 Fgf8 Fgf9 Fgfr3

Identifier: R-RNO-190371.1
